Organism: Homo sapiens
Source: Harmonizome dataset GeneSigDB Published Gene Signatures
Set type: PubMedID
Association: gene-PubMedID associations by PubMedID of publication reporting gene signature
Measurement: association by data aggregation

Genes (48):
WNK3, CERT1, ANK3, MMP10, MCAM, PODXL, KDR, C5, IGFBP5, PAK6, SPARC, CDH11, FGF5, LAMB3, MMP13, MRPS25, PDK1, PCSK1N, TTN, ARHGAP26, PDAP1, LHX6, SERPINE1, IL15, TPM4,
COL1A1, MYO6, PI3, MMP1, VIM, RBP4, TGFA, EPHB3, MAP3K14, PFKFB4, PLA2G7, CXCR4, PRKRA, FHL1, PPL, SNAI2, CSGALNACT1, UGCG, NOG, SYT1, STK17B, TRIB2, FN1

Set: 16474848-Table2
Study: PMID:16474848
Link: http://genesigdb.org/genesigdb/signaturedetail.jsp?signatureId=16474848-Table2
